Organism: Gallus gallus
Source: Gene Ontology annotations
Aspect: biological process
Evidence codes: IBA biological aspect of ancestor; IEA electronic annotation; ISS sequence or structural similarity

Genes annotated directly (5):
- ADCYAP1 (adenylate cyclase activating polypeptide 1): involved in, ISS
- FAM3B (family with sequence similarity 3 member B): involved in, IBA; IEA
- MAFA (MAF bZIP transcription factor A): involved in, IBA
- PARK7 (Parkinsonism associated deglycase): involved in, IEA; ISS
- SLC30A8 (solute carrier family 30 member 8): involved in, IBA; IEA

Genes annotated directly: involved in, IEA (8):
- STX1A (syntaxin 1A)
- CPLX3 (complexin 3)
- RAB3A (RAB3A, member RAS oncogene family)
- PTPRN (protein tyrosine phosphatase, receptor type N)
- HNF1B (HNF1 homeobox B)
- HNF1A (HNF1 homeobox A)
- SNX19 (sorting nexin 19)
- CPLX1 (complexin 1)

Further genes annotated to more specific terms (4):
FSHB, FSHR, RAB11FIP2, SELENOT

GO term: insulin secretion
The regulated release of proinsulin from secretory granules accompanied by cleavage of proinsulin to form mature insulin. In vertebrates, insulin is secreted from B granules in the B cells of the vertebrate pancreas and from insulin-producing cells in insects.
Identifier: GO:0030073
Parent terms: is a protein secretion; is a peptide hormone secretion
Child terms with annotated genes: insulin secretion involved in cellular response to glucose stimulus (5)
